DisGeNET Gene-Disease Associations
Organism: Homo sapiens
Source: Harmonizome
Gene-disease associations sourced from curated repositories, GWAS catalogues, animal models and the scientific literature

## Familial Restrictive Cardiomyopathy (Disorder)
Genes: FLNC, MYPN, TTN

## Calcifying Epithelial Odontogenic Tumor
Genes: AMBN, PTCH1

## Pancreatic Trypsinogen Deficiency
Genes: PRSS1

## Amish Infantile Epilepsy Syndrome
Genes: ATXN2, ST3GAL5

## Mediastinal Myeloid Sarcoma
Genes: TP53

## Social Anhedonia
Genes: ARRB1, CHPT1, CRMP1, DHDDS, DISC1, VGF

## Vein Of Galen Malformations
Genes: ACVRL1, ENG, RASA1

## Lmna-Related Cardiocutaneous Progeria Syndrome
Genes: LMNA

## Progressive Distal Muscular Atrophy
Progressive muscular atrophy affecting muscles in the distal portions of the extremities. (Human Phenotype Ontology, HP_0008955)
Genes: ASAH1, GJB1, PNKP, TRPV4, VPS13A

## Absent Antitragus
Genes: CTNNB1

## Knot (Abnormality)
Genes: CRP

## Epispadias, Male (Disorder)
Genes: AR, CCN1, PARM1, TGFB1

## Confluent Drusen
Genes: HTRA1

## Brachytelephalangic Chondrodysplasia Punctata
Genes: ARSL, BGLAP, EBP, NSDHL, STS

## Cerebellar Glioblastoma
Genes: ATRX, EGFR, HRAS, KRAS, NR4A1, TP53

## Median Cleft Palate
Cleft palate of the midline of the palate. (Human Phenotype Ontology, HP_0009099)
Genes: ALX3, LBR, ZSWIM6

## Oligosynaptic Infertility
Genes: NR5A1, PDHA2

## Fragmented Epiphyses
Fragmented appearance of the epiphyses. (Human Phenotype Ontology, HP_0100168)
Genes: COMP

## Cutaneous Neurofibroma
Genes: AKT1, AR, HOXB7, LEP, NF1

## Hypercalciuria
Genes: KL

## De La Chapelle Dysplasia
Genes: SLC26A2

## Orbital Lymphoma
Genes: CDK1, POLD1

## Fibrinolytic Defect
Genes: SERPINE1

## Hypodiploid B Acute Lymphoblastic Leukemia
Genes: CDKN2B, IKZF2, IKZF3, TP53

## Neonatal Hyperthyroidism
Genes: TSHR

## Testes, Rudimentary
Genes: RNF113A

## Mitochondrial Metabolism Disorder, Unspecified
Genes: DNM1L

## Secondary Hypoparathyroidism
Genes: PTH

## Lumbosacral Radiculopathy
Genes: ARTN

## Mental Condensation
Genes: FGF6

